Phenotype: decreased surfactant secretion
Species: Rattus norvegicus
Database: Rat Genome Database, Mammalian Phenotype annotations
Description: decreased production or release from pneumocytes of surfactant, a phospholipid present in the lungs that controls surface tension in the alveoli
Identifier: MP:0010993
Synonyms: decreased production of surfactant; reduced production of surfactant; reduced surfactant secretion
Parent terms: is a abnormal surfactant secretion

Genes whose perturbation gives this phenotype (1):
- Lrrk2 (leucine-rich repeat kinase 2): PMID:24465451
